Gene list: Driver genes in NHL
Species: Homo sapiens
Database: IntOGen compendium of mutational cancer drivers
Parent terms: is a Cancer driver genes, all tumour types

Drivers (55):
- ARID1A (AT-rich interaction domain 1A): loss of function, (11% of 105 samples, PCAWG_WGS_LYMPH_BNHL)
- B2M (beta-2-microglobulin): loss of function, (10% of 105 samples, PCAWG_WGS_LYMPH_BNHL)
- BCL11A (BCL11 transcription factor A): activating, (3% of 105 samples, PCAWG_WGS_LYMPH_BNHL)
- BCL2 (BCL2 apoptosis regulator): activating, (29% of 105 samples, PCAWG_WGS_LYMPH_BNHL)
- BCR (BCR activator of RhoGEF and GTPase): activating, (5% of 105 samples, PCAWG_WGS_LYMPH_BNHL)
- BIRC6 (baculoviral IAP repeat containing 6): loss of function, (4% of 105 samples, PCAWG_WGS_LYMPH_BNHL)
- BTG1 (BTG anti-proliferation factor 1): activating, (11% of 105 samples, PCAWG_WGS_LYMPH_BNHL)
- BTG2 (BTG anti-proliferation factor 2): activating, (7% of 105 samples, PCAWG_WGS_LYMPH_BNHL)
- BTK (Bruton tyrosine kinase): activating, (5% of 105 samples, PCAWG_WGS_LYMPH_BNHL)
- CARD11 (caspase recruitment domain family member 11): activating, (13% of 105 samples, PCAWG_WGS_LYMPH_BNHL)
- CASP8 (caspase 8): loss of function, (4% of 105 samples, PCAWG_WGS_LYMPH_BNHL)
- CCND3 (cyclin D3): activating, (11% of 105 samples, PCAWG_WGS_LYMPH_BNHL)
- CD58 (CD58 molecule): loss of function, (2% of 105 samples, PCAWG_WGS_LYMPH_BNHL)
- CD79B (CD79b molecule): activating, (4% of 105 samples, PCAWG_WGS_LYMPH_BNHL)
- CREBBP (CREB binding lysine acetyltransferase): loss of function, (30% of 105 samples, PCAWG_WGS_LYMPH_BNHL)
- DDX3X (DEAD-box helicase 3 X-linked): activating, (5% of 105 samples, PCAWG_WGS_LYMPH_BNHL)
- EBF1 (EBF transcription factor 1): loss of function, (8% of 105 samples, PCAWG_WGS_LYMPH_BNHL)
- EP300 (EP300 lysine acetyltransferase): activating, (3% of 105 samples, PCAWG_WGS_LYMPH_BNHL)
- EZH2 (enhancer of zeste 2 polycomb repressive complex 2 subunit): activating, (11% of 105 samples, PCAWG_WGS_LYMPH_BNHL)
- FBXO11 (F-box protein 11): loss of function, (10% of 105 samples, PCAWG_WGS_LYMPH_BNHL)
- FOXO1 (forkhead box O1): activating, (9% of 105 samples, PCAWG_WGS_LYMPH_BNHL)
- GNAI2 (G protein subunit alpha i2): activating, (7% of 105 samples, PCAWG_WGS_LYMPH_BNHL)
- ID3 (inhibitor of DNA binding 3): loss of function, (9% of 105 samples, PCAWG_WGS_LYMPH_BNHL)
- IRF4 (interferon regulatory factor 4): activating, (7% of 105 samples, PCAWG_WGS_LYMPH_BNHL)
- KLHL6 (kelch like family member 6): loss of function, (9% of 105 samples, PCAWG_WGS_LYMPH_BNHL)
- KMT2D (lysine methyltransferase 2D): loss of function, (26% of 105 samples, PCAWG_WGS_LYMPH_BNHL)
- MEF2B (myocyte enhancer factor 2B): activating, (5% of 105 samples, PCAWG_WGS_LYMPH_BNHL)
- MYC (MYC proto-oncogene, bHLH transcription factor): activating, (20% of 105 samples, PCAWG_WGS_LYMPH_BNHL)
- MYD88 (MYD88 innate immune signal transduction adaptor): activating, (9% of 105 samples, PCAWG_WGS_LYMPH_BNHL)
- NFKBIA (NFKB inhibitor alpha): loss of function, (3% of 105 samples, PCAWG_WGS_LYMPH_BNHL)
- NFKBIE (NFKB inhibitor epsilon): activating, (4% of 105 samples, PCAWG_WGS_LYMPH_BNHL)
- NOTCH2 (notch receptor 2): loss of function, (3% of 105 samples, PCAWG_WGS_LYMPH_BNHL)
- P2RY8 (P2Y receptor family member 8): activating, (11% of 105 samples, PCAWG_WGS_LYMPH_BNHL)
- PIM1 (Pim-1 proto-oncogene, serine/threonine kinase): loss of function, (20% of 105 samples, PCAWG_WGS_LYMPH_BNHL)
- POU2F2 (POU class 2 homeobox 2): activating, (4% of 105 samples, PCAWG_WGS_LYMPH_BNHL)
- PRDM1 (PR/SET domain 1): activating, (3% of 105 samples, PCAWG_WGS_LYMPH_BNHL)
- PRKCD (protein kinase C delta): loss of function, (8% of 105 samples, PCAWG_WGS_LYMPH_BNHL)
- PTPRD (protein tyrosine phosphatase receptor type D): loss of function, (5% of 105 samples, PCAWG_WGS_LYMPH_BNHL)
- RHOA (ras homolog family member A): activating, (5% of 105 samples, PCAWG_WGS_LYMPH_BNHL)
- RPL10 (ribosomal protein L10): activating, (4% of 105 samples, PCAWG_WGS_LYMPH_BNHL)
- RRAGC (Ras related GTP binding C): activating, (8% of 105 samples, PCAWG_WGS_LYMPH_BNHL)
- SGK1 (serum/glucocorticoid regulated kinase 1): activating, (11% of 105 samples, PCAWG_WGS_LYMPH_BNHL)
- SIN3A (SIN3 transcription regulator family member A): loss of function, (3% of 105 samples, PCAWG_WGS_LYMPH_BNHL)
- SMARCA4 (SWI/SNF related BAF chromatin remodeling complex subunit ATPase 4): activating, (10% of 105 samples, PCAWG_WGS_LYMPH_BNHL)
- SOCS1 (suppressor of cytokine signaling 1): activating, (10% of 105 samples, PCAWG_WGS_LYMPH_BNHL)
- SPOP (speckle type BTB/POZ protein): loss of function, (3% of 105 samples, PCAWG_WGS_LYMPH_BNHL)
- STAT3 (signal transducer and activator of transcription 3): activating, (7% of 105 samples, PCAWG_WGS_LYMPH_BNHL)
- STAT6 (signal transducer and activator of transcription 6): activating, (10% of 105 samples, PCAWG_WGS_LYMPH_BNHL)
- TBL1XR1 (TBL1X/Y related 1): activating, (6% of 105 samples, PCAWG_WGS_LYMPH_BNHL)
- TET2 (tet methylcytosine dioxygenase 2): loss of function, (3% of 105 samples, PCAWG_WGS_LYMPH_BNHL)
- TFAP4 (transcription factor AP-4): activating, (4% of 105 samples, PCAWG_WGS_LYMPH_BNHL)
- TMSB4X (thymosin beta 4 X-linked): activating, (6% of 105 samples, PCAWG_WGS_LYMPH_BNHL)
- TNFRSF14 (TNF receptor superfamily member 14): loss of function, (11% of 105 samples, PCAWG_WGS_LYMPH_BNHL)
- TP53 (tumor protein p53): loss of function, (20% of 105 samples, PCAWG_WGS_LYMPH_BNHL)
- XPO1 (exportin 1): activating, (2% of 105 samples, PCAWG_WGS_LYMPH_BNHL)
